GOBP_REGULATION_OF_INSULIN_SECRETION
Mus musculus, MSigDB 2026.2.Mm, GO biological process

regulation of insulin secretion

Exact source: GO:0050796

Members (226):
Bad, Uqcc2, Gck, Doc2b, Npff, Syt9, Gnas, Mir410, Mpc2, G6pc2, Mrgpre, Rph3al, Ptpn11, Arrb1, Blk, Gprc6a, Sidt2, Slc30a8, Jak2, Pde3b, Cacng4, Hdac1, Zbed6, Cd38, Tardbp,
Pdx1, Gnao1, Lep, Oxct1, Ghrl, Rfx3, Jagn1, Rest, Sirt6, Nr1d1, Birc5, Trpm5, Srrm3, Alox5, Ppp3ca, Clock, Crhr2, Eny2, Nmur1, Crh, Fkbp1b, Mtnr1a, Pfkfb1, Isl1, Slc16a1,
Srebf1, Gip, Myh9, Vsnl1, Acvr1c, Hadh, Per2, Kif5b, Mup1, Lrrc8a, Glud1, Ppp3cb, Irs1, Rbp4, Cacna1e, Nkx6-1, Agt, Irs2, Neurod1, Sytl4, Glul, Sox4, Midn, Nlgn2, Adra2a,
Trpm4, Glp1r, Brsk2, Glrx, Pck2, Ucp2, Gcg, Slc8b1, Foxa2, Abca12, Fam3d, Foxo1, Pim3, Tgs1, Cdk16, Slc9b2, Sstr5, Myt1, Mir200a, Bglap2, Acsl4, Sirt4, Aldoa, Pde8b, Gja1,
Lepr, Pfkm, Capn10, Stxbp4, Abat, Gpr39, Sri, Fto, Uts2, Myrip, Tiam1, Nos2, Gipr, Cnr1, Stxbp5l, Kcnk16, Trpa1, Map4k4, Aacs, Prkce, Ppard, Mup2, Ccn3, Sirt3, Cpt1a,
Pfkl, Mup5, Il1b, Drd2, Epha5, Syt7, Hcfc1, Pde1c, Nadk, Baiap3, Nr0b2, Camp, Efna5, Kcnb1, Hnf1a, Mir130a, Ccl5, Mup11, Trh, Lrp5, Lrp1, Kcnq1, Prkn, Nmu, Ptger3,
Bmal1, Slc2a2, Slc25a12, Ucn3, Pla2g6, Cacna2d1, Mlxipl, Hnf4a, Tunar, Cela2a, Cacna1c, Nos1, Inhbb, Hif1a, Tfap2b, Gpr27, Osbp, Kcnj6, Nr1h4, Cask, Ndufaf2, Cacna1d, C2cd2l, Tnf, Hmgcr,
Hmgn3, Oga, Chga, Gper1, Dynll1, Mup4, Casr, Mcu, Il6, Ncoa6, Ifng, Stx4a, Sirt1, Mup3, Rac1, Eipr1, Piwil4, Tm7sf3, Abcg1, Tcirg1, Rfx6, Trpm2, Ffar1, Serp1, Psmd9,
Tbc1d1, Adcy5, Gnaz, Camk2n1, Klf7, Slc25a22, Nrxn1, Adcy8, Abcc8, Pfkfb2, Ptpmt1, Pde4c, Sybu, Atg7, Nnat, Pick1, Rptor, Mtnr1b, Kcnj11, Cartpt, Ghsr, Tcf7l2, Gpld1, Ensa, Gpr68,
C1qtnf12
